decreased size of the main body axis
Xenopus laevis, Xenbase phenotype annotations

An abnormal reduction in the size of the main body axis.

Identifier: XPO:0142042
Synonyms: abnormally small main body axis

Genes whose perturbation gives this phenotype (11):
- nav2.S (neuron navigator 2 S homeolog): CRISPR PMID:38152138
- serpine2.S (serpin peptidase inhibitor, clade E (nexin, plasminogen activator inhibitor type 1), member 2 S homeolog): morpholino injection PMID:38634469
- dstn.S (destrin, actin depolymerizing factor S homeolog): morpholino injection PMID:38825188
- rab7a.S (RAB7A, member RAS oncogene family S homeolog): morpholino injection PMID:36105355
- dstn.L (destrin, actin depolymerizing factor L homeolog): morpholino injection PMID:38825188
- serpine2.L (serpin peptidase inhibitor, clade E (nexin, plasminogen activator inhibitor type 1), member 2 L homeolog): morpholino injection PMID:38634469
- nav2.L (neuron navigator 2 L homeolog): CRISPR PMID:38152138
- fgfr1.L (fibroblast growth factor receptor 1 L homeolog): mRNA injection PMID:36105355
- htra1.L (htra serine peptidase 1 L homeolog): mRNA injection PMID:38634469
- rab7a.L (RAB7A, member RAS oncogene family L homeolog): morpholino injection PMID:36105355; morpholino injection PMID:34096568
- htra1.S (htra serine peptidase 1 S homeolog): mRNA injection PMID:38634469
